Organism: Mus musculus
Source: miEAA, GO Annotations indirect mature

microRNAs (6):
- mmu-miR-15a-5p
- mmu-miR-340-5p
- mmu-miR-1192
- mmu-miR-495-3p
- mmu-miR-297a-5p
- mmu-miR-320-3p

microRNA set: G protein-coupled ADP receptor activity (GO:0001621)
